Organism: Saccharomyces cerevisiae S288C
Source: Saccharomyces Genome Database phenotype annotations

Genes whose perturbation gives this phenotype (1):
- HAC1 (transcription factor HAC1): null, classical genetics, 19% reduction in the levels of Rpt3p, an ATPse of the 19S regulatory particle, compared to wt cells  PMID:42666081

Phenotype: protein/peptide accumulation: decreased (1,4-dithiothreitol)
Parent terms: is a protein/peptide accumulation: decreased
